Organism: Homo sapiens
Source: Harmonizome dataset WikiPathways Pathways 2024
Set type: pathway
Association: protein-pathway associations from curated pathways
Measurement: association by literature curation

Genes (64):
ADAM10 BRINP1 CASP7 CEP19 CEP350 CEP43 DLG1 DYNC2H1 DYNC2I1 DYNC2I2 DYNC2LI1 DYNLL1 DYNLL2 DYNLRB1 DYNLRB2 DYNLT1 DYNLT2B DYNLT3 FBXO45 FBXW7 FNDC8 GRIA1 H2BC21 HAMP HFE
HIF1A JUN MAD2L1BP MCRS1 MELTF MYC MYCBP2 NCBP1 NCBP2 NF2 NRROS PAK2 PCYT1A PIGM PIGX PIGZ PIK3R3 PXN RABL2A RABL2B RNF168 RNF8 SENP5 SIRT1 SLC40A1
SLC51A SLC51B SMCO1 STAT5A STAT5B TF TFRC TGFB1 TM4SF19 UBE2N UBXN7 WDR53 ZDHHC19 ZNF76

Set: 3q29 copy number variation syndrome
Link: https://www.wikipathways.org/pathways/WP4906.html
